# larval abdominal 3 anterior commissure

Organism: Drosophila melanogaster
Source: FlyBase phenotype annotations (phenotypic class, or the anatomical structure affected)

Any larval abdominal anterior commissure (FBbt:00001110) that is part of some larval abdominal 3 neuromere (FBbt:00111035).

Genes whose perturbation gives this phenotype (1):
- pnt (pointed): pnt<Δ18> PMID:8244007; pnt<Δ56> PMID:8244007

Identifier: FBbt:00001113
Parent terms: is a larval abdominal anterior commissure; part of larval abdominal 3 neuromere
